regulation of protein localization (GO:0032880)
Caenorhabditis elegans, WormEnrichr library Coexpression Predicted GO Biological Process 2018

Set type: genes predicted for the term from their co-expression with genes already linked to it

Genes (131):
- aat-3 (Large neutral amino acids transporter small subunit 1)
- afd-1 (Afadin;FHA domain-containing protein;PDZ domain-containing protein)
- ama-1 (DNA-directed RNA polymerase II subunit RPB1)
- apr-1 (Adenomatous polyposis coli protein;Adenomatous polyposis coli protein-related protein 1)
- B0198.3 (Protein kinase domain-containing protein)
- bet-1 (Bromodomain-containing protein bet-1)
- cam-1 (Tyrosine-protein kinase receptor cam-1)
- cbp-1 (Protein cbp-1)
- cdc-14 (Tyrosine-protein phosphatase cdc-14)
- cdc-25.2 (M-phase inducer phosphatase;M-phase inducer phosphatase cdc-25.2)
- cdh-3 (Cadherin-3)
- cdh-4 (Cadherin-4)
- ced-11 (Protein ced-11)
- ceh-27 (Homeobox domain-containing protein)
- ceh-44 (Homeobox protein cut-like ceh-44)
- ceh-6 (Homeobox protein ceh-6)
- chd-3 (Chromodomain-helicase-DNA-binding protein 3 homolog)
- cls-3 (Protein CLASP-3)
- cnt-2 (Arf-GAP with ANK repeat and PH domain-containing protein cnt-2)
- coh-1 (Rad21/Rec8-like protein C-terminal eukaryotic domain-containing protein;Rad21_Rec8 domain-containing protein)
- crb-1 (uncharacterized protein)
- csk-1 (Serine-threonine/tyrosine-protein kinase catalytic domain-containing protein;Tyrosine-protein kinase csk-1)
- daf-1 (Cell surface receptor daf-1)
- daf-19 (RFX-like transcription factor daf-19)
- dlg-1 (Disks large homolog 1)
- dpy-22 (Mediator of RNA polymerase II transcription subunit 12)
- dpy-27 (Chromosome condensation protein dpy-27)
- dpy-28 (Condensin complex subunit 1)
- ebax-1 (SWIM-type domain-containing protein)
- efn-4 (Ephrin-4)
- egl-27 (Egg-laying defective protein 27;GATA-type domain-containing protein)
- egl-46 (Transcription factor egl-46)
- elks-1 (ELKS/RAB6-interacting/CAST family member 2)
- epc-1 (Enhancer of polycomb-like protein)
- F14B4.1 (EGF-like domain-containing protein)
- F47G4.4 (WD_REPEATS_REGION domain-containing protein)
- fmi-1 (Cadherin EGF LAG seven-pass G-type receptor fmi-1)
- fzr-1 (Fizzy-related protein homolog)
- gei-4 (BZIP domain-containing protein)
- gex-2 (Cytoplasmic FMR1-interacting protein homolog)
- grdn-1 (Girdin homolog)
- hmr-1 (Cadherin-related hmr-1)
- hst-3.2 (Sulfotransferase domain-containing protein)
- jac-1 (Fibronectin type-III domain-containing protein;Juxtamembrane domain-associated catenin)
- jmjd-2 (Lysine-specific demethylase 4)
- kal-1 (WAP-type 'four-disulfide core)
- klp-20 (Kinesin-like protein klp-20)
- lat-1 (Latrophilin-like protein 1)
- ldb-1 (LIM domain-binding protein 1;LIM interaction domain-containing protein)
- let-418 (Protein let-418)
- let-526 (ARID domain-containing protein)
- let-711 (CCR4-NOT transcription complex subunit let-711)
- lgl-1 (Lethal giant larvae homologue 2 domain-containing protein)
- lin-13 (Zinc finger protein lin-13)
- lin-17 (Frizzled-4)
- lin-59 (putative histone-lysine N-methyltransferase lin-59)
- lrch-1 (Calponin-homology (CH) domain-containing protein)
- lrp-2 (EGF-like domain-containing protein)
- lsy-12 (Histone acetyltransferase lsy-12)
- mab-20 (Semaphorin-2A)
- madd-2 (E3 ubiquitin-protein ligase TRIM9)
- magi-1 (Guanylate kinase;Membrane-associated guanylate kinase, WW and PDZ domain-containing protein 2;PDZ domain-containing protein)
- mapk-15 (Mitogen-activated protein kinase 15)
- mbk-2 (Dual specificity tyrosine-phosphorylation-regulated kinase mbk-2)
- mcd-1 (Modifier of cell death)
- mel-11 (cGMP-dependent protein kinase interacting domain-containing protein)
- mig-10 (Abnormal cell migration protein 10)
- mrck-1 (Serine/threonine-protein kinase mrck-1;non-specific serine/threonine protein kinase)
- mtm-3 (Phosphatidylinositol-3,5-bisphosphate 3-phosphatase MTMR3)
- noca-1 (Non-centrosomal microtubule array protein 1)
- nsy-1 (Mitogen-activated protein kinase kinase kinase nsy-1;mitogen-activated protein kinase kinase kinase)
- nurf-1 (Bromo domain-containing protein;Bromodomain-containing protein;DDT domain-containing protein;Nucleosome-remodeling factor subunit NURF301;Nucleosome-remodeling factor subunit NURF301-like)
- pac-1 (GTPase-activating protein pac-1;PH domain-containing protein;Rho-GAP domain-containing protein)
- pbrm-1 (Bromo domain-containing protein;HMG box domain-containing protein)
- pkn-1 (protein kinase C)
- plx-1 (Sema domain-containing protein)
- plx-2 (Plexin-2)
- pop-1 (Protein pop-1)
- pqe-1 (Putative RNA exonuclease pqe-1)
- pqn-80 (HUN domain-containing protein;Hpc2-related domain-containing protein)
- ptp-3 (Tyrosine-protein phosphatase Lar-like;protein-tyrosine-phosphatase)
- rbr-2 (Lysine-specific demethylase rbr-2)
- rin-1 (Protein kinase domain-containing protein;Protein sprint;Rab-GAP TBC domain-containing protein;SH2 domain-containing protein;TLDc domain-containing protein;VPS9 domain-containing protein)
- rpm-1 (E3 ubiquitin-protein ligase rpm-1)
- sam-10 (Single-stranded DNA-binding protein homolog sam-10)
- sax-3 (Protein sax-3)
- sax-7 (Fibronectin type-III domain-containing protein;Neuroglian)
- scc-3 (Cohesin subunit scc-3)
- sdc-3 (Zinc finger protein sdc-3)
- set-16 (PHD-type domain-containing protein)
- set-26 (Histone-lysine N-methyltransferase set-26)
- sma-1 (Spectrin beta chain)
- sma-9 (Transcription factor sma-9)
- smk-1 (Serine/threonine-protein phosphatase 4 regulatory subunit 3-like central domain-containing protein)
- snrp-200 (U5 small nuclear ribonucleoprotein 200 kDa helicase)
- snx-27 (Sorting nexin-27)
- sop-2 (Polycomb protein sop-2;SAM domain-containing protein)
- sor-1 (Sop-2-related protein 1)
- spat-3 (E3 ubiquitin-protein ligase RING2 homolog spat-3)
- spc-1 (Spectrin alpha chain)
- src-1 (Tyrosine protein-kinase src-1)
- ssl-1 (Helicase ssl-1)
- sup-26 (RRM domain-containing protein)
- sup-37 (C2H2-type domain-containing protein)
- sur-2 (Mediator of RNA polymerase II transcription subunit 23)
- syd-1 (Rho GTPase-activating protein syd-1)
- syd-2 (Liprin-alpha)
- syg-1 (Ig-like domain-containing protein;Synaptogenesis protein syg-1)
- syg-2 (Nephrin;Synaptogenesis protein syg-2)
- tam-1 (RING-type domain-containing protein)
- ten-1 (EGF-like domain-containing protein;Teneurin-1;Tox-GHH domain-containing protein)
- tol-1 (TIR domain-containing protein)
- top-2 (DNA topoisomerase 2 top-2)
- trr-1 (Transcription-associated protein 1)
- unc-16 (JNK-interacting protein)
- unc-26 (Synaptojanin)
- unc-33 (Amidohydrolase-related domain-containing protein;Protein unc-33)
- unc-34 (VASP tetramerization domain-containing protein;VASP_tetra domain-containing protein;WH1 domain-containing protein)
- unc-40 (Netrin receptor unc-40)
- unc-44 (AO66 ankyrin;Ankyrin-2;Trans-sialidase;UNC-44;ZU5 domain-containing protein)
- unc-70 (Spectrin beta chain)
- unc-71 (Disintegrin and metalloproteinase domain-containing protein unc-71)
- unc-73 (CRAL-TRIO domain-containing protein;DH domain-containing protein;Rho guanine nucleotide exchange factor 26;Triple functional domain protein)
- unc-84 (Nuclear migration and anchoring protein unc-84)
- vab-1 (Ephrin receptor 1)
- vab-3 (Paired box protein 6 homolog)
- vps-50 (Vps54_N domain-containing protein)
- wnk-1 (Serine/threonine-protein kinase WNK)
- zag-1 (Zinc finger E-box-binding homeobox protein zag-1)
- zfp-1 (Zinc finger protein zfp-1)
- zoo-1 (Tight junction protein ZO-1)
